FANCM-MHF complex
Bos taurus, Gene Ontology annotations

A protein complex contains the proteins FANCM and MHF, or their orthologs, plays an essential role in DNA remodeling, protects replication forks, and is conserved in eukaryotes.

Identifier: GO:0071821
Parent terms: is a nuclear protein-containing complex
Aspect: cellular component
Evidence codes: IBA biological aspect of ancestor; IEA electronic annotation; ISS sequence or structural similarity

Genes annotated directly (3):
- CENPS (centromere protein S): part of, IEA; ISS; IBA
- CENPX (centromere protein X): part of, ISS; IBA; IEA
- FANCM (FA complementation group M): part of, IEA
